Organism: Dictyostelium discoideum
Source: Gene Ontology annotations
Aspect: cellular component
Evidence codes: HDA high-throughput direct assay; IBA biological aspect of ancestor; IDA direct assay; IEA electronic annotation; IMP mutant phenotype; ISS sequence or structural similarity; TAS traceable author statement

Genes annotated directly (312):
- aass: located in, HDA PMID:19482547
- abhd: located in, HDA PMID:16926386
- abpA: located in, IEA
- abpB: located in, HDA PMID:19482547
- abpE-1: located in, IDA PMID:20200225; IDA PMID:22008230
- abpE-2 (actin binding protein E): located in, IDA PMID:20200225; IDA PMID:22008230
- acly: located in, HDA PMID:16926386
- acpA: colocalizes with, HDA PMID:19482547
- acpB: colocalizes with, HDA PMID:19482547
- act1 (hypothetical protein): is active in, IDA PMID:22008230
- act10: located in, IDA PMID:22008230
- act11: is active in, IDA PMID:22008230
- act12: is active in, IDA PMID:22008230
- act13: is active in, IDA PMID:22008230
- act14: is active in, IDA PMID:22008230
- act15: is active in, IDA PMID:22008230
- act16: is active in, IDA PMID:22008230
- act19: is active in, IDA PMID:22008230
- act2: is active in, IDA PMID:22008230
- act20: is active in, IDA PMID:22008230
- act21: is active in, IDA PMID:22008230
- act22: located in, IDA PMID:22008230
- act23: located in, HDA PMID:16926386
- act3 (hypothetical protein): located in, IDA PMID:22008230
- act4: is active in, IDA PMID:22008230
- act5: is active in, IDA PMID:22008230
- act6: is active in, IDA PMID:22008230
- act7: is active in, IDA PMID:22008230
- act8 (hypothetical protein): is active in, IDA PMID:22008230
- act9: is active in, IDA PMID:22008230
- adcA: located in, IDA PMID:21179207
- adk: located in, HDA PMID:19482547
- aif: located in, HDA PMID:19482547
- alrA: located in, HDA PMID:19482547
- arcA: located in, IDA PMID:16971511
- arcB: colocalizes with, TAS PMID:15726806
- arcC: colocalizes with, TAS PMID:15726806
- arcD: colocalizes with, TAS PMID:15726806
- arcE: colocalizes with, TAS PMID:15726806; HDA PMID:19482547
- arfA: located in, HDA PMID:16926386
- argE: located in, HDA PMID:16926386; HDA PMID:19482547
- argS1: located in, HDA PMID:19482547
- arpB: colocalizes with, TAS PMID:15726806
- arpC: located in, HDA PMID:16926386; IDA PMID:16971511; HDA PMID:19482547
- arsA: located in, HDA PMID:16926386
- asns: located in, HDA PMID:16926386; HDA PMID:19482547
- asnS1: located in, HDA PMID:16926386
- aspS1: located in, HDA PMID:19482547
- atp5b (ATP synthase beta chain, mitochondrial): located in, HDA PMID:16926386; HDA PMID:19482547
- atp5C1: located in, HDA PMID:16926386; HDA PMID:19482547
- atp5O: located in, HDA PMID:19482547
- cadA: located in, HDA PMID:16926386; HDA PMID:19482547
- carmil: part of, IDA PMID:22008230
- catA: located in, HDA PMID:19482547
- cbpM: located in, HDA PMID:16926386
- cct2: located in, HDA PMID:16926386
- cct3 (chaperonin containing TCP1 gamma subunit): located in, HDA PMID:16926386
- cct6: located in, HDA PMID:19482547
- cdc20: located in, HDA PMID:16926386
- ChLim: located in, IDA PMID:15962002
- cinB: located in, HDA PMID:19482547
- cnrD (ubiquitin system component Cue domain containing protein): part of, HDA PMID:16926386
- coaA: located in, HDA PMID:16926386; HDA PMID:19482547
- cofA: located in, HDA PMID:16926386; HDA PMID:19482547
- comA (actin binding protein): located in, IDA PMID:12477791; HDA PMID:16926386
- corA: located in, HDA PMID:16926386; HDA PMID:19482547
- cpiA: located in, HDA PMID:19482547
- crtA: located in, HDA PMID:16926386; HDA PMID:19482547
- CSN6: located in, HDA PMID:16926386; IEA
- ctsD (cathepsin D): part of, IDA PMID:12388753
- ctxA: located in, HDA PMID:16926386; HDA PMID:19482547
- ctxB (cortexillin II): located in, HDA PMID:19482547
- cxeA: located in, HDA PMID:19482547
- cysS: located in, HDA PMID:19482547
- DDB_G0267528: located in, HDA PMID:19482547
- DDB_G0267590: located in, HDA PMID:16926386
- DDB_G0268064 (esterase/lipase/thioesterase domain-containing protein): located in, HDA PMID:19482547
- DDB_G0268138 (hypothetical protein): located in, HDA PMID:16926386
- DDB_G0268702: located in, HDA PMID:19482547
- DDB_G0268948: located in, HDA PMID:16926386; HDA PMID:19482547
- DDB_G0269614: located in, HDA PMID:16926386
- DDB_G0270634: located in, HDA PMID:16926386
- DDB_G0271334: located in, HDA PMID:16926386
- DDB_G0272074: located in, IDA PMID:33614529
- DDB_G0272130: located in, HDA PMID:16926386
- DDB_G0272632: located in, HDA PMID:16926386
- DDB_G0273025: located in, HDA PMID:16926386
- DDB_G0274081: located in, HDA PMID:16926386
- DDB_G0274097: located in, HDA PMID:16926386
- DDB_G0274331: located in, HDA PMID:16926386
- DDB_G0274805: located in, HDA PMID:19482547
- DDB_G0274893: located in, HDA PMID:16926386
- DDB_G0275311: located in, HDA PMID:19482547
- DDB_G0276193: located in, HDA PMID:16926386
- DDB_G0276445: located in, HDA PMID:16926386; HDA PMID:19482547
- DDB_G0276473: located in, HDA PMID:16926386; HDA PMID:19482547
- DDB_G0276821: located in, HDA PMID:19482547
- DDB_G0277203 (NAD-dependent epimerase/dehydratase family protein): located in, HDA PMID:16926386
- DDB_G0277213: located in, HDA PMID:16926386
- DDB_G0277615: located in, HDA PMID:19482547
- DDB_G0277971: located in, HDA PMID:16926386
- DDB_G0278341: located in, HDA PMID:16926386; HDA PMID:19482547
- DDB_G0278793: located in, HDA PMID:19482547
- DDB_G0279053: located in, HDA PMID:19482547
- DDB_G0279145: located in, HDA PMID:16926386
- DDB_G0279561: located in, HDA PMID:16926386
- DDB_G0281067: located in, HDA PMID:16926386
- DDB_G0281291 (hypothetical protein): located in, HDA PMID:16926386
- DDB_G0281763: located in, HDA PMID:19482547
- DDB_G0282055: is active in, IDA PMID:36524124
- DDB_G0282209: located in, HDA PMID:16926386
- DDB_G0283911: located in, HDA PMID:16926386
- DDB_G0284097: located in, HDA PMID:16926386
- DDB_G0284243: located in, HDA PMID:19482547
- DDB_G0284999 (hypothetical protein): located in, HDA PMID:19482547
- DDB_G0285709 (heat shock protein Hsp70 family protein): located in, HDA PMID:19482547
- DDB_G0286269: located in, HDA PMID:16926386
- DDB_G0287277: located in, HDA PMID:16926386
- DDB_G0287609 (alpha/beta hydrolase fold-3 domain-containing protein): located in, HDA PMID:16926386
- DDB_G0287889: located in, HDA PMID:19482547
- DDB_G0288011: located in, HDA PMID:16926386
- DDB_G0288133: located in, HDA PMID:19482547
- DDB_G0288299: located in, HDA PMID:16926386
- DDB_G0288305: located in, HDA PMID:16926386
- DDB_G0288639: located in, HDA PMID:16926386
- DDB_G0289265: located in, HDA PMID:19482547
- DDB_G0290541: located in, HDA PMID:19482547
- DDB_G0290593: located in, HDA PMID:16926386
- DDB_G0290659: located in, HDA PMID:16926386
- DDB_G0290997: located in, HDA PMID:16926386; HDA PMID:19482547
- DDB_G0291029: located in, HDA PMID:16926386; HDA PMID:19482547
- DDB_G0291155: located in, HDA PMID:16926386
- DDB_G0291396: located in, HDA PMID:16926386
- DDB_G0292574: located in, HDA PMID:16926386
- DDB_G0293604: located in, HDA PMID:16926386
- DDB_G0293724: located in, HDA PMID:19482547
- DDB_G0294629: located in, HDA PMID:19482547
- ddcB: located in, HDA PMID:16926386
- ddj1: located in, HDA PMID:16926386
- dscA-1: located in, HDA PMID:16926386; HDA PMID:19482547
- dscA-2: located in, HDA PMID:16926386; HDA PMID:19482547
- dscC-1: colocalizes with, HDA PMID:16926386
- dscC-2: colocalizes with, HDA PMID:16926386
- dscD-1 (discoidin I, D chain): colocalizes with, HDA PMID:16926386
- dscD-2: colocalizes with, HDA PMID:16926386
- dscE (discoidin II): located in, HDA PMID:16926386; HDA PMID:19482547
- dymA: is active in, IDA PMID:22008230 | part of, HDA PMID:16926386; IDA PMID:20200225
- dymB: located in, IDA PMID:21086149
- efa1B: located in, HDA PMID:16926386; HDA PMID:19482547
- efa1G: located in, HDA PMID:16926386
- efaAI: located in, HDA PMID:19482547
- efaAII: located in, HDA PMID:16926386
- efbA (elongation factor 2): located in, HDA PMID:16926386; HDA PMID:19482547
- eif3d: located in, HDA PMID:19482547
- eIF3s2: located in, HDA PMID:19482547
- eif5a: located in, HDA PMID:19482547
- eppA: located in, HDA PMID:19482547
- fba: located in, HDA PMID:19482547
- fcsA: located in, HDA PMID:16926386; HDA PMID:19482547
- fhbA: located in, HDA PMID:19482547
- fhbB: located in, HDA PMID:16926386; HDA PMID:19482547
- fimA: located in, IDA PMID:16265631
- fttB: located in, HDA PMID:19482547
- fumH: located in, HDA PMID:19482547
- g6pd-1: located in, HDA PMID:19482547
- g6pd-2 (glucose 6-phosphate-1-dehydrogenase): located in, HDA PMID:19482547
- gchA: located in, HDA PMID:16926386
- glnA3: located in, HDA PMID:16926386; HDA PMID:19482547
- glud1: located in, HDA PMID:19482547
- glyS (glycine-tRNA ligase): located in, HDA PMID:16926386; HDA PMID:19482547
- gp130: is active in, IBA | located in, IDA PMID:12388753; HDA PMID:16926386
- GP138A: is active in, IBA | located in, HDA PMID:16926386
- gpaD (G-protein subunit alpha 4): located in, HDA PMID:16926386
- gpbA: part of, HDA PMID:19482547
- gpbB: part of, HDA PMID:16926386
- gpdA: located in, HDA PMID:16926386; HDA PMID:19482547
- gpmA: located in, HDA PMID:16926386
- guaA: located in, HDA PMID:16926386
- guaB: located in, HDA PMID:19482547
- hatA: located in, HDA PMID:16926386; HDA PMID:19482547
- hatB: located in, HDA PMID:16926386; HDA PMID:19482547
- hemE: located in, HDA PMID:16926386
- hpd (4-hydroxyphenylpyruvate dioxygenase): located in, HDA PMID:16926386; HDA PMID:19482547
- hspB: colocalizes with, HDA PMID:16926386; HDA PMID:19482547
- hspD: part of, HDA PMID:16926386; HDA PMID:19482547
- hspE-1: located in, HDA PMID:16926386; HDA PMID:19482547
- hspE-2: located in, HDA PMID:16926386; HDA PMID:19482547
- hspH: located in, HDA PMID:16926386
- idhB: located in, HDA PMID:19482547
- idhC: located in, HDA PMID:16926386; HDA PMID:19482547
- ldhA (D-lactate dehydrogenase): located in, HDA PMID:16926386
- lmpA (lysosomal integral membrane glycoprotein): is active in, IDA PMID:12388753; IBA
- lmpB: is active in, IDA PMID:20200225; IBA
- lmpC: is active in, IBA | part of, IDA PMID:30054386
- lpd: located in, HDA PMID:19482547
- lrrA: located in, HDA PMID:16926386
- lvsB: part of, IDA PMID:17488289
- lysS: located in, HDA PMID:16926386; HDA PMID:19482547
- mdhB: located in, HDA PMID:19482547
- metap2: located in, HDA PMID:19482547
- metK (S-adenosylmethionine synthetase): located in, HDA PMID:16926386; HDA PMID:19482547
- mfeB: located in, HDA PMID:19482547
- mvpA: part of, HDA PMID:16926386; HDA PMID:19482547
- mvpB: located in, HDA PMID:16926386; HDA PMID:19482547
- myoB: is active in, IDA PMID:22008230 | located in, IDA PMID:16971511
- nagB1: located in, HDA PMID:19482547
- ndkC-1: located in, HDA PMID:16926386; HDA PMID:19482547
- ndkC-2: located in, HDA PMID:16926386; HDA PMID:19482547
- ndkM: located in, HDA PMID:19482547
- nek2: located in, HDA PMID:16926386
- nxnA (annexin VII): part of, HDA PMID:16926386; HDA PMID:19482547
- omt6: located in, HDA PMID:16926386; HDA PMID:19482547
- osbH: located in, HDA PMID:16926386
- oxct: located in, HDA PMID:19482547
- pabpc1A: located in, HDA PMID:16926386; HDA PMID:19482547
- pccA: located in, HDA PMID:19482547
- pccB: located in, HDA PMID:19482547
- pckA: located in, HDA PMID:16926386; HDA PMID:19482547
- pctA: located in, HDA PMID:16926386
- pdhA: located in, HDA PMID:16926386
- pdi1: located in, HDA PMID:16926386; HDA PMID:19482547
- pdi2: located in, HDA PMID:19482547
- pefA: part of, HDA PMID:16926386; HDA PMID:19482547
- pgkA: located in, HDA PMID:16926386; HDA PMID:19482547
- pkiA: located in, HDA PMID:16926386; HDA PMID:19482547
- porA: located in, HDA PMID:16926386
- ppa1: located in, HDA PMID:16926386
- prdx4: located in, HDA PMID:16926386; HDA PMID:19482547
- prdx5: located in, HDA PMID:16926386
- prlA: located in, HDA PMID:19482547
- prsA: located in, HDA PMID:16926386; HDA PMID:19482547
- psmA1: is active in, HDA PMID:19482547
- psmC1: located in, HDA PMID:16926386; HDA PMID:19482547
- psmC2: located in, HDA PMID:16926386; HDA PMID:19482547
- psmC3 (26S protease regulatory subunit 6A): located in, HDA PMID:19482547
- psmC4: located in, HDA PMID:19482547
- psmD14: located in, HDA PMID:19482547
- psmF1: located in, HDA PMID:16926386
- purA: located in, HDA PMID:16926386
- purH: located in, HDA PMID:16926386
- pyd3: located in, HDA PMID:19482547
- pyr56: located in, HDA PMID:16926386; HDA PMID:19482547
- qdpr: located in, HDA PMID:16926386; HDA PMID:19482547
- rab11A: part of, HDA PMID:16926386
- rab14: is active in, IDA PMID:12186956; IBA | located in, IEA | part of, HDA PMID:16926386
- rab1D: part of, HDA PMID:16926386
- rab32A (Rab GTPase): part of, HDA PMID:16926386
- rab5A: located in, IMP PMID:41852341
- rab7A: part of, HDA PMID:16926386
- rac1A: located in, HDA PMID:16926386
- rae1: located in, HDA PMID:16926386
- ranA: located in, HDA PMID:19482547
- ranbp1: located in, HDA PMID:16926386
- rapA: located in, HDA PMID:16926386
- rasB: part of, HDA PMID:16926386
- rasG: part of, HDA PMID:16926386
- rcbA: located in, HDA PMID:16926386
- rcl1: located in, HDA PMID:16926386
- rdiA: colocalizes with, HDA PMID:19482547
- rpl11: located in, HDA PMID:19482547
- rpl9: located in, HDA PMID:16926386
- rplP0: located in, HDA PMID:16926386; HDA PMID:19482547
- rps12: located in, HDA PMID:16926386; HDA PMID:19482547
- rps3: located in, HDA PMID:19482547
- rps5 (40S ribosomal protein S5): located in, HDA PMID:19482547
- rpsA: located in, HDA PMID:16926386; HDA PMID:19482547
- sahA: located in, HDA PMID:16926386; HDA PMID:19482547
- sarA: located in, HDA PMID:16926386
- sdhA: located in, HDA PMID:19482547
- serA: located in, HDA PMID:16926386; HDA PMID:19482547
- serS: located in, HDA PMID:16926386; HDA PMID:19482547
- sevA: located in, HDA PMID:16926386; HDA PMID:19482547
- sgtA: located in, HDA PMID:16926386
- shmt1: located in, HDA PMID:16926386; HDA PMID:19482547
- smlA: located in, HDA PMID:19482547
- smt1: located in, HDA PMID:16926386; HDA PMID:19482547
- snpA: located in, HDA PMID:16926386
- snpC (soluble NSF attachment protein gamma isoform): located in, HDA PMID:16926386
- sodA (superoxide dismutase): located in, HDA PMID:19482547
- sonA: located in, HDA PMID:16926386
- srp54 (signal recognition particle 54 kDa subunit): located in, HDA PMID:16926386
- ssr1: located in, HDA PMID:19482547
- ssr2: located in, HDA PMID:19482547
- sti1 (stress-induced-phosphoprotein 1): located in, HDA PMID:16926386; HDA PMID:19482547
- tcp1: located in, HDA PMID:19482547
- thrS1: located in, HDA PMID:19482547
- thyA: located in, HDA PMID:19482547
- tkt-1: located in, HDA PMID:16926386
- tkt-2: located in, HDA PMID:16926386
- tra2: located in, HDA PMID:19482547
- tssc1: located in, HDA PMID:16926386
- tubA: located in, HDA PMID:16926386; HDA PMID:19482547
- tubB: located in, HDA PMID:19482547
- tufM: located in, HDA PMID:19482547
- udpB: located in, HDA PMID:19482547
- uox: located in, HDA PMID:19482547
- vacA: is active in, HDA PMID:16926386
- vacB: is active in, HDA PMID:16926386
- vamp7A: located in, IDA PMID:12388753; ISS PMID:15470500
- vatA: is active in, IBA | located in, HDA PMID:16926386; HDA PMID:19482547; IDA PMID:20200225
- vatB: located in, IDA PMID:16445684; HDA PMID:16926386; HDA PMID:19482547
- vatD-1: located in, HDA PMID:16926386
- vatD-2: located in, HDA PMID:16926386
- vatE: located in, HDA PMID:16926386
- vatH: located in, HDA PMID:16926386
- vatM: located in, HDA PMID:16926386; IDA PMID:20052281
- vps25: located in, HDA PMID:16926386
- vps29: located in, HDA PMID:19482547
- vps45: located in, HDA PMID:16926386; HDA PMID:19482547
- vps5: located in, HDA PMID:16926386
- vti1A: located in, IDA PMID:12388753
- ykt6: located in, HDA PMID:16926386

Genes annotated directly: is active in, IBA (24):
DDB_G0279369 DDB_G0273049 DDB_G0267684 DDB_G0284073 DDB_G0274031 DDB_G0269740 DDB_G0272610 DDB_G0286329 DDB_G0281853 DDB_G0286209 DDB_G0286211 DDB_G0272052 DDB_G0274825 DDB_G0267818 DDB_G0283481 DDB_G0275553 GP138B DDB_G0281377 GP138D DDB_G0283691 GP138C DDB_G0286317 DDB_G0273933 DDB_G0281967

Further genes annotated to more specific terms (43):
act17, act24, amtA, amtB, amtC, cap, cpnA, cryS, cybA, Dd5P4, DDB_G0267948, DDB_G0270284, DDB_G0275795, DDB_G0276221, DDB_G0279183, DDB_G0282067, DDB_G0282233, DDB_G0282575, DDB_G0283271, DDB_G0283355, DDB_G0288569, DDB_G0289833, DDB_G0291275, DDB_G0292878, dhcA,
dicA, drkC, fia, gxcDD, manA, mhcA, myoE, myoK, nramp1, phg1a, pip5k3, proA, racG, rpkA, vacC, vamp7B, vps32, wasA

GO term: phagocytic vesicle
A membrane-bounded intracellular vesicle that arises from the ingestion of particulate material by phagocytosis.
Identifier: GO:0045335
Synonyms: phagosome
Parent terms: is a endocytic vesicle
Child terms with annotated genes: phagocytic vesicle membrane (39); early phagosome (51); phagolysosome (45)
